Organism: Schizosaccharomyces pombe
Source: Gene Ontology annotations
Aspect: cellular component
Evidence codes: IBA biological aspect of ancestor; IEA electronic annotation; ISO sequence orthology

Genes annotated directly (3):
- rnh201: part of, IBA
- rnh202: part of, IEA; IBA
- rnh203: part of, IEA; ISO

GO term: ribonuclease H2 complex
A protein complex that possesses ribonuclease H activity, in which the catalytic subunit is a member of the RNase H2 (or HII) class. For example, in Saccharomyces the complex contains Rnh201p, Rnh202p and Rnh203p.
Identifier: GO:0032299
Synonyms: RNase H2 complex
Parent terms: is a intracellular protein-containing complex; is a catalytic complex
